PD218182
Homo sapiens, Probes & Drugs

Targets (6):
- GABRA3 (gamma-aminobutyric acid type A receptor subunit alpha3): cellular pActivity 6.14
- GABRG2 (gamma-aminobutyric acid type A receptor subunit gamma2): cellular pActivity 6.14
- GABRB3 (gamma-aminobutyric acid type A receptor subunit beta3): cellular pActivity 6.14
- GABRA1 (gamma-aminobutyric acid type A receptor subunit alpha1): cellular pActivity 6.42
- GABRB2 (gamma-aminobutyric acid type A receptor subunit beta2): cellular pActivity 6.42
- GABRA2 (gamma-aminobutyric acid type A receptor subunit alpha2): cellular pActivity 6.17
